Organism: Homo sapiens
Source: Enrichr library Reactome Pathways 2024
Set type: genes taking part in a curated pathway
Resource: https://reactome.org/download-data

Genes (39):
- ATF7IP (activating transcription factor 7 interacting protein)
- EHMT1 (euchromatic histone lysine methyltransferase 1)
- EHMT2 (euchromatic histone lysine methyltransferase 2)
- H2AB1 (H2A.B variant histone 1)
- H2AC14 (H2A clustered histone 14)
- H2AC18 (H2A clustered histone 18)
- H2AC20 (H2A clustered histone 20)
- H2AC4 (H2A clustered histone 4)
- H2AC6 (H2A clustered histone 6)
- H2AC7 (H2A clustered histone 7)
- H2AJ (H2A.J histone)
- H2AX (H2A.X variant histone)
- H2AZ2 (H2A.Z variant histone 2)
- H2BC1 (H2B clustered histone 1)
- H2BC11 (H2B clustered histone 11)
- H2BC12 (H2B clustered histone 12)
- H2BC12L (H2B clustered histone 12 like)
- H2BC13 (H2B clustered histone 13)
- H2BC14 (H2B clustered histone 14)
- H2BC15 (H2B clustered histone 15)
- H2BC17 (H2B clustered histone 17)
- H2BC21 (H2B clustered histone 21)
- H2BC26 (H2B clustered histone 26)
- H2BC3 (H2B clustered histone 3)
- H2BC4 (H2B clustered histone 4)
- H2BC5 (H2B clustered histone 5)
- H2BC9 (H2B clustered histone 9)
- H3-3A (H3.3 histone A)
- H3C15 (H3 clustered histone 15)
- H3C8 (H3 clustered histone 8)
- H4C1 (H4 clustered histone 1)
- MORC2 (MORC family CW-type zinc finger 2)
- MPHOSPH8 (M-phase phosphoprotein 8)
- MTREX (Mtr4 exosome RNA helicase)
- PPHLN1 (periphilin 1)
- RBM7 (RNA binding motif protein 7)
- SETDB1 (SET domain bifurcated histone lysine methyltransferase 1)
- TASOR (transcription activation suppressor)
- ZCCHC8 (zinc finger CCHC-type containing 8)

Gene set: Regulation Of Endogenous Retroelements By The Human Silencing Hub (HUSH) Complex
